# UBP3

Organism: Saccharomyces cerevisiae
Source: YeastEnrichr library PPI Hubs BioGRID 2018
Set type: interaction partners of the named gene

Genes (453):
MAK21, BRX1, CCT4, PRP22, GCN20, GLT1, GRS1, RPL1B, NAN1, SPT5, SEC23, RPL14A, SAM2, DED81, RPP2B, SES1, SER1, SPT16, ADH1, NGG1, SAR1, CBF5, RLP7, YBL005W-B, RPL28,
RPG1, RPS16A, CDC28, RPP0, TMA46, ILV2, RLP24, TCP1, CIC1, RPS9B, URN1, RPL13B, SSB2, RPB2, ERG13, RPL33B, SEC27, RBG1, CCT5, YAK1, RPL32, RPL14B, HTS1, TIF6, IDP3,
UBA52, RPS24A, NHP2, RPL11A, RPL43A, RPN5, RPL18A, YMR045C, RPL17B, CSE4, ZEO1, ASF1, MRT4, DLD3, TMA19, RPP2A, URA7, PAA1, SIR4, TEF2, MLP2, RPL24B, TIF2, EBP2, SUP35,
RPL23B, TIF4631, NSR1, AIM4, CCT6, RNQ1, RRP9, RPL24A, SRP14, TEF1, RPL23A, RPS0B, CDC33, HCH1, PET9, HTA1, RPS14B, SEM1, RQC2, RVB1, ERB1, RPL20A, SUP45, SNF4, RPA49,
RPS17B, EFT2, PKC1, NEW1, RPS11A, RPB3, RPL2B, RPL1A, MNP1, MLC1, GDH1, RPL35B, RPL11B, SOL1, HTB2, RPS7B, ALD6, PUF3, CDC39, RPL27A, UTP4, CBC2, RPS15, NAT5, APS3,
PRT1, UTP9, RPS31, NCL1, CAR2, RAD4, RPL4A, RPA34, NET1, FPR4, ARO2, MYO2, TIF11, RPS26B, CLU1, NOP7, PFK1, CDC60, OLA1, SCP160, GND1, ACS2, PDS1, RPS18B, KRI1,
RPS22B, TUB2, RPL16A, UTP10, TPI1, RPL25, RPS26A, YTM1, FUN12, PIL1, GLN1, IMD4, RPL6A, RFC3, RIM1, THR1, DOT6, MUD2, SNU13, BEM2, CDC19, HXK2, MIS1, PRP16, POR1,
RPL27B, RPN11, URA1, RPS5, RIB3, RRI2, PUF6, RPL6B, PWP1, RPL5, SRP68, RPL8B, SSZ1, COF1, GCD6, TIP1, EFT1, SRP40, RPL40B, SMB1, RPS16B, ILV6, YPR158W-B, BMH1, PDC1,
RPS19A, FRS1, SSB1, BGL2, TCB3, RPL3, TMA108, RPL12B, RPL22A, YHR020W, RPS24B, CCT8, RIM15, NOP12, HSP82, RIB4, RPS8A, CKB1, RPL31B, STE7, HSP78, HSC82, RPS20, RPS23A, RPL8A,
BUD21, LSM12, RPL19B, URB1, TAF13, RPS25A, NAM8, NUM1, PGI1, GCD11, NOP56, SHM1, CDC48, RCK1, CHC1, TMA20, PUF2, PRS5, PYP1, SSA2, YML045W, HAS1, GPP1, RBP95, SBP1,
RPS1B, ARO1, YHR214C-B, RPN1, NOG1, HXT3, PGM2, SEC26, NIP1, POP2, RPC40, RPS13, RPL33A, VMA6, RPL9A, RPL12A, RPS23B, GIS2, SSA1, DBP3, AHP1, ISW1, MUD1, TDH2, RPS25B,
BRE5, IRA2, RPS1A, ENO2, IMD3, PMA1, RPP1B, RPL30, RRP5, ASC1, NUG1, RPS11B, ASR1, GPM1, RPS2, CCT7, HHO1, GUS1, SEC28, SEC24, RPA190, IPP1, CCT3, PRO1, MMF1,
RPL15A, ADE8, PRP43, RPS7A, ULP2, KRS1, ASP1, DHH1, IKI3, PFK2, YRA1, RPL19A, RPS19B, CCT2, TAL1, SAH1, RPL43B, RPL34A, ATP1, RPL35A, RPS10B, HOG1, TDH3, HHF1, IDP1,
RPL2A, UGP1, HSP60, RPL26A, RPL16B, CPR1, RPS17A, CLB2, RPL18B, YEF3, NOP58, TMA22, RFA1, SEC13, MGM101, RPS6B, NOP6, FPR3, RPS10A, NOP15, FBA1, BMH2, TSA1, RPS6A, SRO9,
RPS8B, SAM1, FUS3, SHM2, DBP2, PRS1, RPS18A, MAE1, RPL20B, RPL7B, NOP2, LOC576779, STM1, HTB1, PRO3, RPT1, RPS4B, ARD1, DPS1, RPL21A, CDC14, ILV5, SPE3, TIF1, MSL5,
ADE4, PAB1, RPO21, TFG1, UBP3, GFA1, NOC3, NOP1, SLA1, SPT15, ARP2, ERG10, FAS1, LSM4, RNA1, YNL040W, THS1, RPS22A, NOP4, HHF2, RPL36B, NIP7, RPL10, HEK2, PSA1,
NOP13, RPS12, DED1, KRE33, CRM1, RPL34B, XRN1, ARC1, NOC2, HTA2, ENO1, SOL2, RPA12, PBP1, RRP12, IFA38, FAS2, TIF34, RPT4, SSC1, RPS4A, DEF1, TIF35, DDR48, PAT1,
URA2, PBP4, PGK1, TEF4, PRS3, LEA1, EFB1, IDH2, PRE6, RET2, HYP2, RPL17A, NAM7, SEC53, VMA1, SUI3, ATG19, VMA2, DSN1, MYO4, DST1, ACC1, SSE1, RPS3, RPL7A,
RPC19, MRH1, DOA1
